Organism: Homo sapiens
Source: Probes & Drugs

Targets (4):
- BRD9 (bromodomain containing 9): biochemical pActivity 6.2
- CECR2 (CECR2 histone acetyl-lysine reader): biochemical pActivity 6.0
- BRD4 (bromodomain containing 4): biochemical pActivity 5.3
- CREBBP (CREB binding lysine acetyltransferase): biochemical pActivity 6.1

Compound: PD144680
